adenylate cyclase-activating adrenergic receptor signaling pathway
Bos taurus, Gene Ontology annotations

An adenylate cyclase-activating G protein-coupled receptor signaling pathway initiated by a ligand binding to an adrenergic receptor on the surface of the target cell, and ending with the regulation of a downstream cellular process.

Identifier: GO:0071880
Synonyms: activation of adenylate cyclase activity by adrenergic receptor signalling pathway; adrenergic receptor, adenylate cyclase activating pathway; adrenergic receptor, adenylyl cyclase activating pathway
Parent terms: is a adenylate cyclase-activating G protein-coupled receptor signaling pathway; is a adrenergic receptor signaling pathway
Aspect: biological process
Evidence codes: IBA biological aspect of ancestor; IDA direct assay; IEA electronic annotation; ISS sequence or structural similarity

Genes annotated directly (8):
- ADCY9 (adenylate cyclase 9): involved in, IEA
- ADRA2A (adrenoceptor alpha 2A): involved in, IBA; IEA
- ADRB1 (adrenoceptor beta 1): involved in, IBA; IEA; ISS
- ADRB2 (adrenoceptor beta 2): involved in, ISS; IBA; IEA
- ADRB3 (adrenoceptor beta 3): involved in, ISS; IBA
- GNAS (GNAS complex locus): involved in, ISS
- GRK2 (G protein-coupled receptor kinase 2): involved in, IDA PMID:15653687
- RAPGEF2 (Rap guanine nucleotide exchange factor 2): involved in, ISS

Genes annotated directly: involved in, IBA (6):
GPR101, ADRA1D, ADRA1A, CHRM3, ADRA1B, DRD5
